Organism: Homo sapiens
Source: Enrichr library Tabula Sapiens
Set type: marker genes of a cell type
Resource: https://tabula-sapiens-portal.ds.czbiohub.org/

Genes (100):
RPL18 MT-ND3 FAU RPL41 TMSB10 HSP90AB1 RPL28 RPS14 FTH1 RPS4X RPLP0 KRT19 RPS19 RPL15 RPSA TUBA1B RPL27A RPS15A RPS5 MT-ND4 RPL8 RPL3 RPL5 SCGB2A1 GSTP1
RPS3A TPT1 HMGB1 RPS3 RPL35 RPL19 MT-CYB UBA52 VIM RPL9 H3-3B RPS27 RPL14 RPL12 RPL6 MMP7 MT-ATP6 S100A6 RPL29 RPL11 RPS18 RPL34 IFI27 RPL37A MT-CO3
RPL23A RPL7A RPLP1 RPL39 WFDC2 RPS2 RPS27A RPL35A RPS9 RPS8 RPS7 RPS6 RPL36 MT-ND5 IER3 RPL21 RPLP2 B2M RPS11 RPL32 RPS23 RPS13 MT-CO2 PTMA HSP90AA1
TMSB4X RPS29 ANXA1 RPL10A RPL13A MT-CO1 RPL26 RACK1 GAPDH NFKBIA RPL37 RPL18A RPS16 MYL6 S100A10 RPS28 ACTG1 RPS24 EEF1A1 MT-ND2 JUN S100A11 RPL30 RPS21 RPS15

Gene list: Uterus-epithelial Cell
